Compounds and their targets, Probes & Drugs
Organism: Homo sapiens

PD180855: DRD2 (biochemical pActivity 5.3)
PD179047: DRD2 (biochemical pActivity 5.3); HTR1A (biochemical pActivity 5.3)
PD180250: DRD2 (biochemical pActivity 5.3); HTR1A (biochemical pActivity 5.3); ABCB1 (cellular pActivity 4.0)
PD092276: DRD2 (biochemical pActivity 5.31)
PD180797: DRD2 (biochemical pActivity 5.31); DRD1 (biochemical pActivity 4.22)
Higenamine: DRD2 (biochemical pActivity 5.41); KDM1A (biochemical pActivity 5.83; cellular pActivity 5.83); DRD4 (biochemical pActivity 5.51)
PD180801: DRD2 (biochemical pActivity 5.44)
PD180799: DRD2 (biochemical pActivity 5.46); DRD1 (biochemical pActivity 4.0)
T-71: DRD2 (biochemical pActivity 5.5); HTR2C (biochemical pActivity 5.95; cellular pActivity 5.94); MCHR1 (biochemical pActivity 9.22; cellular pActivity 8.92)
ANTIOQUINE: DRD2 (biochemical pActivity 5.5); SLC6A3 (biochemical pActivity 5.47)
PD241923: DRD2 (biochemical pActivity 5.54; cellular pActivity 5.54); DRD3 (biochemical pActivity 7.77; cellular pActivity 7.77)
PD181035: DRD2 (biochemical pActivity 5.56)
NPC 16377: DRD2 (biochemical pActivity 5.57); SIGMAR1 (biochemical pActivity 7.4)
PD185231: DRD2 (biochemical pActivity 5.58)
ATRACTYLON: DRD2 (biochemical pActivity 5.6); ALOX5 (biochemical pActivity 4.6)
PD-135146: DRD2 (biochemical pActivity 5.61)
PD180860: DRD2 (biochemical pActivity 5.62)
PD182691: DRD2 (biochemical pActivity 5.75); DRD1 (biochemical pActivity 5.76)
PD180857: DRD2 (biochemical pActivity 5.78)
DIMETHYLGRISABINE: DRD2 (biochemical pActivity 5.84); DRD1 (biochemical pActivity 5.25); SLC6A3 (biochemical pActivity 5.96)
SCH-24518: DRD2 (biochemical pActivity 5.86); DRD1 (biochemical pActivity 8.31; cellular pActivity 7.39)
Desethoxy Quetiapine (hydrochloride): DRD2 (biochemical pActivity 5.88)
PD180859: DRD2 (biochemical pActivity 5.89); DRD1 (biochemical pActivity 4.22)
PD182309: DRD2 (biochemical pActivity 5.9); SIGMAR1 (biochemical pActivity 8.52)
PD-135222: DRD2 (biochemical pActivity 5.93)
PD090587: DRD2 (biochemical pActivity 5.93); DRD3 (biochemical pActivity 5.82); DRD4 (biochemical pActivity 7.25)
PD242779: DRD2 (biochemical pActivity 5.94; cellular pActivity 5.94); DRD3 (biochemical pActivity 7.88; cellular pActivity 7.88)
PD183027: DRD2 (biochemical pActivity 6.0)
PD188004: DRD2 (biochemical pActivity 6.01)
PD090595: DRD2 (biochemical pActivity 6.01); DRD3 (biochemical pActivity 6.43); DRD4 (biochemical pActivity 7.73)
PD242204: DRD2 (biochemical pActivity 6.01; cellular pActivity 6.01); DRD3 (biochemical pActivity 8.04; cellular pActivity 8.04)
DEXCLAMOL: DRD2 (biochemical pActivity 6.05)
PD180798: DRD2 (biochemical pActivity 6.08)
PD133213: DRD2 (biochemical pActivity 6.0; cellular pActivity 6.21)
ICX5608830: DRD2 (biochemical pActivity 6.11; cellular pActivity 6.11); DRD3 (biochemical pActivity 6.47; cellular pActivity 6.47); DRD4 (biochemical pActivity 6.67)
PD-128483: DRD2 (biochemical pActivity 6.12)
PD089595: DRD2 (biochemical pActivity 6.14); SLC6A4 (cellular pActivity 8.0)
PD241874: DRD2 (biochemical pActivity 6.17); HTR1A (biochemical pActivity 7.55)
PD242428: DRD2 (biochemical pActivity 6.1; cellular pActivity 6.1); DRD3 (biochemical pActivity 8.3; cellular pActivity 8.3)
PD-135478: DRD2 (biochemical pActivity 6.22)
